cell motility
Gallus gallus, Gene Ontology annotations

Any process involved in the controlled self-propelled movement of a cell that results in translocation of the cell from one place to another.

Identifier: GO:0048870
Synonyms: cell locomotion; movement of a cell
Parent terms: is a cellular process
Child terms with annotated genes: cilium or flagellum-dependent cell motility (74); cell migration (429); cell motility involved in cerebral cortex radial glia guided migration (4); cytoplasmic actin-based contraction involved in cell motility (1); actin polymerization-dependent cell motility (3); sperm motility (63)
Aspect: biological process
Further genes annotated only to more specific terms: 499
Evidence codes: IBA biological aspect of ancestor; IEA electronic annotation; ISS sequence or structural similarity

Genes annotated directly (6):
- ACTG1L (actin gamma 1 like): involved in, IBA
- PHACTR1 (phosphatase and actin regulator 1): involved in, IBA; IEA
- ACTB (actin, beta): involved in, IBA
- LRATD1 (LRAT domain containing 1): involved in, IBA; IEA
- ACTG1 (actin gamma 1): involved in, IBA
- CTTN (cortactin): involved in, ISS

Genes annotated directly: involved in, IEA (8):
RAC1, EPHA2, SRPX2, ADAM17, GAS8, ELMO1, ETS1, CD34
